# Cerebral palsy athetoid

Organism: Homo sapiens
Source: Enrichr library Rare Diseases GeneRIF ARCHS4 Predictions
Set type: genes associated with a disease
Resource: https://www.ncbi.nlm.nih.gov/gene/about-generif

Genes (200):
A2M, ABCA2, ABCD1, ABR, ABTB2, ACAP3, ACSL1, ADAM11, AGAP3, AGPAT3, AGT, ALDH2, ALDH4A1, AMPD3, ARHGAP31, ARHGEF10L, ARHGEF11, ARHGEF2, ARHGEF25, ARL8A, ASGR2, ASPNAT, ATN1, ATP1A3, ATP2B2,
ATP6V0A1, ATRN, ATXN7L3, B3GAT1, BCL2L2, BCL3, BRSK1, BSN, C2, C2orf72, C3, C4A, CADM3, CALM3, CAMKK2, CAMTA2, CDC42BPB, CDK18, CHMP4B, CIC, CLIP2, CLSTN3, CPLX2, CTIF, CXCL3,
DAB2IP, DAGLA, DENND5A, DLG4, DNAJB2, DNAJC5, DNAJC6, DNM1, DOCK4, DOT1L, DYNLL2, EHD1, EPB41L1, EPB41L3, EPHX1, EPOP, FAIM2, FAM168A, FMNL2, FNIP2, GAA, GABARAPL1, GABBR1, GAS7, GDI1,
GLUD1, GNAO1, GNB1, GPR84, GPRC5B, GRAMD1A, GRINA, HCN2, HECTD4, HELZ2, HIPK2, HIVEP2, ICAM1, IER3, IGSF8, IL27, IQSEC1, ITIH3, ITPK1, KCNJ10, KCNJ9, KIAA0513, KIF1A, KIF5A, LAMP1,
LGI3, LILRB4, LMTK3, LRP1, LYNX1, MAOB, MAP3K10, MAPK8IP1, MAPK8IP2, MAPK8IP3, MAPKAPK2, MAPRE3, MCF2L, MEGF8, MGRN1, MINK1, MMP19, MTSS2, MTURN, NACC2, NCDN, NCOR2, NCS1, NDRG2, NRXN2,
NUCB1, OGFR, OGFRL1, PC, PDE4DIP, PDXK, PDZD4, PFKFB3, PHLDB1, PI4KA, PIP5K1C, PKD1, PLEKHB1, PLEKHM2, PPARD, PPP2R2C, PPP2R5B, PPP3R1, PPP6R2, PRKACA, PROC, PTGS2, RALGDS, RAP1GAP, RASSF4,
RNF19B, RP5-1187M17.10, SBF1, SBNO2, SCAMP5, SCN1B, SEPTIN4, SERPINF2, SIK3, SIRPA, SLAMF7, SLC12A5, SLC22A17, SLC23A2, SLC2A6, SLC38A3, SLC43A2, SLC66A2, SLC6A1, SLC6A17, SOCS3, SOD2, SORT1, SPSB1, SPTAN1,
SPTBN1, SPTBN4, SRC, STXBP1, SYT7, TAOK2, TEF, TF, THRA, TMEM127, TMEM63B, TNIP1, TOLLIP, TOM1, TOM1L2, TP53INP2, TPCN1, TPPP, USF2, USP12, WBP2, YWHAG, ZC3H12A, ZC3H7B, ZSWIM8
